# RP5-882C2.2

Organism: Homo sapiens
Source: miEAA, NPInter mature

microRNAs (1):
hsa-miR-106a-3p
